Relations of Homo sapiens PRDX1 in MSigDB transcription factor motif sets, through Pathway Commons

PRDX1 has its expression controlled by MAFG.